Organism: Dictyostelium discoideum
Source: Gene Ontology annotations
Aspect: molecular function
Evidence codes: IBA biological aspect of ancestor; IEA electronic annotation

Genes annotated directly (1):
- DDB_G0267848 (beta-lactamase-type transpeptidase fold containing protein): enables, IEA; IBA

GO term: beta-lactamase activity
Catalysis of the reaction: a beta-lactam + H2O = a substituted beta-amino acid.
Identifier: GO:0008800
Parent terms: is a hydrolase activity, acting on carbon-nitrogen (but not peptide) bonds, in cyclic amides
